Disease: peroxisome biogenesis disorder 13A
Species: Drosophila melanogaster
Database: Alliance of Genome Resources disease annotations
Description: A Zellweger syndrome that has material basis in homozygous mutation in the PEX14 gene on chromosome 1p36.
Identifier: DOID:0080487
Synonyms: PBD13A; peroxisome biogenesis disorder 13A (Zellweger); PEX14-RELATED CONDITION
Parent terms: is a peroxisomal biogenesis disorder; is a Zellweger syndrome
Evidence codes: IEA electronic annotation

Associated genes (1):
- Pex14 (Peroxin 14): implicated via orthology, IEA based on PEX14 (Hsa) | implicated, CEA (P{GD2759}unspecified) PMID:35274690
